# WM-115

Organism: Homo sapiens
Source: Harmonizome dataset GDSC Cell Line Gene Expression Profiles
Set type: cell line
Association: gene-cell line associations by differential expression of gene across cell lines
Measurement: gene expression by microarray

High expression (179):
PHTF1, CERT1, MAN1A2, VIPR1, ST8SIA5, IFNGR2, CYTL1, MMP8, SNRPB2, REM1, RHOC, PRNP, MPZ, SCRG1, S100B, HLA-DRB4, GAS7, PCDHB11, PTPRZ1, SNX10, SEPTIN7, RCVRN, SH2B3, ITGB8, MYH10,
APOD, CDK2AP1, CSRP2, PCDHGC3, FLT1, SLC20A1, TNFRSF10D, CD59, EXTL1, KAT2B, DIAPH2-AS1, COXFA4, SSH1, MMP16, TRIM48, HLA-DRB6, LAMA4, SLC67A1-AS, TPMT, B4GALT6, PCDHGA3, IGSF3, COL8A1, CHST2, CUBN,
CHST1, CNTNAP3B, OLFML2A, CSDE1, AMD1, NGFR, GDNF, TNC, ROCK2, ITGB3, CD36, PSMA2, VPS41, ZC3H7A, DAG1, CDH19, TAF13, NPTX1, HAB1, CYBRD1, PLXNB3, SRGAP2, SYNM, SNX1, GRIK2,
LSAMP, SFRP1, MRPS18A, ERCC1, SNX13, SDC3, PCDHB6, ABCB4, LYPD1, DPY19L1, STK32B, BCHE, CD58, OLIG2, NRAS, MRPS6, KCNN4, CADM4, PTCH1, COL15A1, PDGFA, SERPINE2, GNG11, ANXA5, AQP1,
CAVIN3, MYOZ2, FRMD4A, OLFML3, ETV1, NLGN1, LRRFIP2, DCTN3, PCDHB3, SS18, CD200, SLC23A2, GALNT2, SOAT1, FCGR2A, BACH1, ARHGEF11, PCDHB13, CAPZA1, CNP, ITIH5, STXBP6, SMTN, FLRT3, RASSF8,
CCDC102B, SGCB, COL9A1, CALU, PMP22, LPL, HMG20B, SLC6A6, DNAH9, BCAS2, ATOX1, SLC35A5, FOLH1, FABP7, BTN2A1, SCARB2, ATP5PB, PCDHB12, SERINC1, ADAMTS9, DMD, GABRA2, TPSD1, COL4A1, NRXN3,
LMNA, TBC1D19, EIF4G2, ADGRL4, TIMP3, CHL1, RNF128, TENT5C, PTPN12, ROPN1B, GNG12, CADM3, SERPIND1, SGCD, LIMD1, PSMA5, PTPN14, MOSPD2, COTL1, UGP2, KLF9, PSMC2, HPS5, CALD1, HLA-DRA,
MIA, WDR77, NID1, ADRA2A

Low expression (239):
NT5C2, KCNJ15, SLC7A9, RPL10L, HAL, GCHFR, KHK, ENO3, ABRAXAS2, FOXJ3, DNAH17, FBXL15, SLC13A1, OSBPL7, SUPV3L1, ZNF460, CACNG3, KCNAB3, BAZ2A, S100G, FAT2, AGXT, CCNK, KHDRBS1, COL9A2,
TMEM176A, FCER1A, MOGAT2, VPS33A, GNAL, PRDX1, BTAF1, CAMK1D, SNCG, CBX8, POLL, LETMD1, MAPK4, ANKRD55, PKN2, TGM4, ITIH1, AGAP4, RUBCN, MNT, ALPI, PCK2, TMCC1, KCNJ3, MAPK9,
PRTN3, MKNK2, CSDC2, DUSP8, NOP53, NRXN2, FOXK2, CCDC6, DKFZP434A062, HCLS1, MPZL1, COX15, RPP38, PSG2, GARNL3, SULT2B1, SAC3D1, IL4R, RPH3AL, PLEKHJ1, CACNB1, DRD3, ACADL, HBB, PCDHB1,
IFNA17, GLRA3, HTR1B, RASIP1, DARS1, PRICKLE3, RPL22, ST6GALNAC4, CLDN1, SCT, ARSF, SLC5A5, ETV3, ZNF749, SLC25A28, TIAL1, AXIN1, CCR6, NADK, AKR1A1, PPRC1, SYNGR2, HYMAI, ARHGEF16, RPRD2,
CENPO, MUC4, LRRC47, ZNF165, OGA, RFNG, MTHFD2, RPL5, DDX18, ALOX12P2, SLC7A7, FOXA2, ABCC1, GDPD5, MAST3, SPSB3, EFNA3, TSC22D2, TEK, MPP2, DNM2, NHERF1, DPH5, BMS1, SLC18A3,
MOG, GSTT1, FGFR4, CDK5R2, TEX14, PTBP2, OR1F2P, WNT10B, UCP2, PTGER3, HIF3A, JUP, RBKS, SNTG2, MARCHF8, ZNF41, BMP5, IFI44L, PXMP2, SELENOP, IQCB1, FCAR, CCN6, GSG1, GIMAP4,
DPEP1, MTPAP, CNGA3, INTS11, CHRD, VPS13A, LY86, POLR2H, PCBP3, SIGLEC7, PPA1, SERPINB10, TIMM9, GUCA1B, TFAM, UCKL1, MS4A4A, SHLD2, MTMR1, SPAG6, CRYBB1, LRP2BP, JAG2, EXOC3, CISD1,
GML, PSG5, OR10C1, DENND3, DAZAP2, HRK, SCN2A, KRT76, SLC2A5, TEX15, RHBG, SH3GLB2, ARID3B, PLEKHA6, TMPRSS2, DCLRE1C, AMPD1, GGNBP2, TAS2R4, CACNB3, GPR6, FRAT2, MICU1, OR2B6, SLC49A3,
CAMK2D, TADA2A, MYT1, SGPL1, NSUN5, TSPAN2, CNTN6, APH1A, CIAO1, KIF17, NPM3, USP3, ZNF16, SLC4A1, SEMA6B, TOMM70, FEZF2, FBL, CDV3, RDH16, PRAMEF10, RPL8, NUP210, LECT2, SLC6A5,
CHAC1, ADNP2, SERP1, ZNF768, CALCRL, HSPA14, TGM3, PIK3C2G, SUSD4, PART1, TUFM, CLASRP, ASB8, PMS2P4
